GO term: membrane to membrane docking
Species: Mus musculus
Database: Gene Ontology annotations
Description: The initial attachment of a membrane to a target membrane, mediated by proteins protruding from the two membranes. Docking requires only that the membranes come close enough for the proteins to interact and adhere.
Identifier: GO:0022614
Synonyms: membrane-membrane docking
Parent terms: is a membrane docking
Aspect: biological process
Evidence codes: IEA electronic annotation; IMP mutant phenotype; ISO sequence orthology

Genes annotated directly (5):
- Ezr (ezrin): involved in, IEA
- Icam1 (intercellular adhesion molecule 1): involved in, IEA
- Msn (moesin): involved in, IEA
- Rock1 (Rho-associated coiled-coil containing protein kinase 1): involved in, IEA; ISO
- Selenon (selenoprotein N): acts upstream of or within, IMP PMID:32661288
